# protein carrier activity

Organism: Caenorhabditis elegans
Source: Gene Ontology annotations
Aspect: molecular function
Evidence codes: IBA biological aspect of ancestor

Directly binding to a protein and delivering it either to an acceptor molecule or to a specific location.

Genes annotated directly (2):
- cee-1 (Get4 family protein): enables, IBA
- C01F1.6 (Ankyrin repeat domain-containing protein): enables, IBA

Further genes annotated to more specific terms (18):
emc-5, Y43F8C.7, spt-16, cox-18, hsp-16.49, hsp-16.48, emc-3, hsp-16.41, hsp-16.1, emc-1, chaf-1, vps-72, hsp-16.11, emc-6, emc-2, F25H2.4, oxa-1, catp-8

Identifier: GO:0140597
Synonyms: protein carrier chaperone
Parent terms: is a molecular carrier activity
Child terms with annotated genes: membrane insertase activity (9); unfolded protein holdase activity (5); membrane protein dislocase activity (1); histone chaperone activity (3)
